Peptidase M1, membrane alanine aminopeptidase, N-terminal
Homo sapiens, Harmonizome dataset InterPro Predicted Protein Domain Annotations

Link: https://www.ebi.ac.uk/interpro/entry/IPR014782
Set type: protein domain
Association: protein-protein domain associations by sequence similarity to domain signatures
Measurement: association by computational motif search

Genes (13):
- ANPEP (alanyl aminopeptidase, membrane)
- AOPEP (aminopeptidase O (putative))
- ENPEP (glutamyl aminopeptidase)
- ERAP1 (endoplasmic reticulum aminopeptidase 1)
- ERAP2 (endoplasmic reticulum aminopeptidase 2)
- LNPEP (leucyl and cystinyl aminopeptidase)
- LTA4H (leukotriene A4 hydrolase)
- LVRN (laeverin)
- NPEPPS (aminopeptidase puromycin sensitive)
- RNPEP (arginyl aminopeptidase)
- RNPEPL1 (arginyl aminopeptidase like 1)
- TAF2 (TATA-box binding protein associated factor 2)
- TRHDE (thyrotropin releasing hormone degrading enzyme)
